PMC4377205 F5
Homo sapiens, Enrichr library PFOCR Pathways 2023

Study: PMC4377205
Set type: genes read from a pathway figure of a published paper
Resource: https://pfocr.wikipathways.org/

Genes (9):
- ABI3 (ABI family member 3)
- FAS (Fas cell surface death receptor)
- GPAT2 (glycerol-3-phosphate acyltransferase 2, mitochondrial)
- GPAT4 (glycerol-3-phosphate acyltransferase 4)
- LPA (lipoprotein(a))
- MAG (myelin associated glycoprotein)
- PC (pyruvate carboxylase)
- PCX
- PGP (phosphoglycolate phosphatase)
